# early endosome to Golgi transport

Organism: Candida albicans SC5314
Source: Gene Ontology annotations
Aspect: biological process
Evidence codes: IBA biological aspect of ancestor

The directed movement of substances from early endosomes to the Golgi.

Genes annotated directly (1):
- CAALFM_C405790WA (transport protein particle complex II subunit): involved in, IBA

Identifier: GO:0034498
Synonyms: PGE to Golgi transport; post-Golgi endosome to Golgi transport
Parent terms: is a retrograde transport, endosome to Golgi; is a Golgi vesicle transport
